# myotonic dystrophy type 1

Organism: Drosophila melanogaster
Source: Alliance of Genome Resources disease annotations
Evidence codes: IEA electronic annotation

A myotonic disease that is characterized by progressive muscle wasting and weakness affecting the distal skeletal and smooth muscles of lower legs, hands, neck, and face along with myotonia and cataracts and has material basis in the autosomal dominant inheritance of the DMPK gene containing an expansion of a CTG trinucleotide repeat in the non-coding region.

Associated genes (8):
- Arp53D (Actin-related protein 53D): implicated via orthology, IEA based on ACTA1 (Hsa)
- bru1 (bruno 1): implicated via orthology, IEA based on CELF1 (Hsa)
- bru2 (bruno 2): implicated via orthology, IEA based on CELF1 (Hsa)
- bru3 (bruno 3): implicated, CEA (P{XP}bru3<d09837>) PMID:31829940
- mbl (muscleblind): implicated, CEA (P{GD13374}unspecified) PMID:31829940
- Rbfox1 (RNA-binding Fox protein 1): marker via orthology, IEA based on RBFOX2 (Hsa)
- Six4 (Six4): implicated via orthology, IEA based on unc-39 (Cel)
- Zasp52 (Z band alternatively spliced PDZ-motif protein 52): marker via orthology, IEA based on LDB3 (Hsa)

Further genes annotated to more specific terms (1):
Ptx1

Identifier: DOID:11722
Synonyms: congenital myotonic dystrophies; congenital myotonic dystrophy; DM; DM1; dystrophia myotonica; dystrophia myotonica 1
Parent terms: is a myotonic disease; is a Nervous System Heredodegenerative Disorders
Child terms with annotated genes: Axenfeld-Rieger syndrome type 1 (1)
